Organism: Homo sapiens
Source: Harmonizome dataset DisGeNET Gene-Disease Associations
Set type: disease
Association: gene-disease associations curated from genetic association studies
Measurement: genetic association by data aggregation from genome-wide association and other genetic association studies

Genes (11):
NR2E1, AQP9, MMP9, IGF1, MMP2, CXCL8, CD44, GZMB, NES, VEGFA, SLC2A1

Gene list: Pericytic Neoplasm
Link: https://www.disgenet.org/browser/0/1/0/C1335392
